Organism: Homo sapiens
Source: Enrichr library PFOCR Pathways 2023
Set type: genes read from a pathway figure of a published paper
Resource: https://pfocr.wikipathways.org/

Genes (9):
EOMES, GRB2, PDK1, RAF1, RHEB, STAT5A, STAT5B, TSC1, TSC2

Gene list: PMC7683515 F2
Study: PMC7683515
